Organism: Homo sapiens
Source: KEA3, PhosphoNetworks.rawKSI library
Content: substrates found on protein microarrays (PhosphoNetworks)

Substrates (32):
CSRP3, MED15, RSBN1, TIMM44, EXOSC7, QKI, EZH1, TOX, ZDHHC5, NEK3, RBPMS, WDR45B, ERCC3, NDUFB4, ZBTB11, KCNIP4, LZTS3, CHGB, PDCD5, TTK, PRMT8, PAGE4, NANOS1, NEUROD1, MYRF,
HLCS, ZNF221, IRF5, TBC1D10B, LAS1L, GATA3, RNF4

Kinase: HCK (HCK proto-oncogene, Src family tyrosine kinase)
